negative regulation of interleukin-2 production
Mus musculus, Gene Ontology annotations

Any process that stops, prevents, or reduces the frequency, rate, or extent of interleukin-2 production.

Identifier: GO:0032703
Synonyms: down regulation of interleukin-2 production; down-regulation of interleukin-2 production; downregulation of interleukin-2 production; negative regulation of IL-2 production
Parent terms: is a negative regulation of cytokine production; is a regulation of interleukin-2 production
Regulates: negatively regulates interleukin-2 production
Aspect: biological process
Evidence codes: IBA biological aspect of ancestor; IDA direct assay; IEA electronic annotation; IGI genetic interaction; IMP mutant phenotype; ISO sequence orthology; ISS sequence or structural similarity

Genes annotated directly (21):
- Cd276 (CD276 antigen): acts upstream of or within, IDA PMID:12925852
- Ceacam1 (CEA cell adhesion molecule 1): acts upstream of or within, IMP (occurs in T cell) PMID:17081782
- Ezr (ezrin): involved in, ISO
- Foxp3 (forkhead box P3): acts upstream of or within, IDA (negatively regulates interleukin-2 production) PMID:16769892; IDA (negatively regulates interleukin-2 production) PMID:17028180 | involved in, IDA PMID:17377532; IMP PMID:18368049; ISS; IEA; 1 more
- Gata3 (GATA binding protein 3): acts upstream of or within, IDA PMID:18792410
- Havcr2 (hepatitis A virus cellular receptor 2): involved in, IMP PMID:14556006; IEA; ISO
- Homer2 (homer scaffolding protein 2): involved in, ISS; IEA; ISO
- Homer3 (homer scaffolding protein 3): involved in, ISS; ISO
- Il20rb (interleukin 20 receptor beta): acts upstream of or within, IMP (negatively regulates interleukin-2 production) PMID:19124723
- Lag3 (lymphocyte-activation gene 3): acts upstream of or within, IDA (negatively regulates interleukin-2 production) PMID:12421911
- Laptm5 (lysosomal-associated protein transmembrane 5): involved in, IMP (part of helper T cell; part of spleen) PMID:18619870
- Nav3 (neuron navigator 3): involved in, ISO
- Nod2 (nucleotide-binding oligomerization domain containing 2): acts upstream of or within, IMP (negatively regulates interleukin-2 production) PMID:19139201
- Nr1h4 (nuclear receptor subfamily 1, group H, member 4): involved in, IMP PMID:18972444
- Prnp (prion protein): involved in, IMP PMID:20145049
- Ptprc (protein tyrosine phosphatase receptor type C): involved in, IGI with Lck (occurs in T cell; occurs in membrane raft) PMID:15661907
- Sftpd (surfactant associated protein D): involved in, ISO
- Tbx21 (T-box 21): involved in, IMP PMID:23616576
- Vsig4 (V-set and immunoglobulin domain containing 4): acts upstream of or within, IDA PMID:17016562 | involved in, IEA; IBA
- Xcl1 (chemokine (C motif) ligand 1): involved in, ISS
- Zfp36 (zinc finger protein 36): involved in, IMP PMID:15634918

Genes annotated directly: involved in, IEA; ISO (5):
- Cd34 (CD34 antigen)
- Gpr174 (G protein-coupled receptor 174)
- Hdac7 (histone deacetylase 7)
- Kat5 (K(lysine) acetyltransferase 5)
- Tnfaip3 (tumor necrosis factor, alpha-induced protein 3)
